GO term: tRNA 3'-terminal CCA addition
Species: Drosophila melanogaster
Database: Gene Ontology annotations
Description: Post-transcriptional addition of the terminal 3' CCA sequence to a tRNA which does not encode this sequence within the primary transcript. CCA addition proceeds by the sequential addition of CTP, CTP, and then ATP to the 3' end of the tRNA, yielding a diphosphate with each nucleotide addition.
Identifier: GO:0001680
Parent terms: is a tRNA 3'-end processing
Aspect: biological process
Evidence codes: IBA biological aspect of ancestor; IEA electronic annotation; ISS sequence or structural similarity

Genes annotated directly (1):
- CG2100 (uncharacterized protein): involved in, ISS; IBA; IEA
